Organism: Danio rerio
Source: Gene Ontology annotations
Aspect: molecular function
Evidence codes: IBA biological aspect of ancestor; IDA direct assay; IEA electronic annotation; ISS sequence or structural similarity

Genes annotated directly (10):
- ubap1la: enables, IEA; IBA
- n4bp1 (nedd4 binding protein 1): enables, ISS
- otub1b: enables, IBA; IEA
- ubap1: enables, IEA; IBA
- rnf168 (ring finger protein 168): enables, ISS; IEA
- rad23b (RAD23 homolog B, nucleotide excision repair protein): enables, IBA; IEA
- tollip (toll interacting protein): enables, IEA; IBA
- usp13: enables, ISS
- usp16: enables, ISS; IEA
- shrprbck1r (sharpin and rbck1 related): enables, ISS

Genes annotated directly: enables, IEA (20):
ubxn7, smarcad1b, gga1, aup1, tom1, hgs, vps36, ubr5, stam2, gga3a, cuedc1a, tom1l2a, rnf8, si:ch73-70k4.1, gga3b, tab2, ubap1lb, smarcad1a, rad23ab, tom1l2b

Genes annotated directly: enables, IBA (10):
dnaaf10, faf1, rae1, si:ch73-173p19.1, tsg101b, ubxn10, ubxn11, ubxn2a, uevld, wdr48b

Shown not to apply (1):
- uspl1: enables, IDA PMID:22878415

GO term: ubiquitin binding
Binding to ubiquitin, a protein that when covalently bound to other cellular proteins marks them for proteolytic degradation.
Identifier: GO:0043130
Parent terms: is a ubiquitin-like protein binding
